microRNA set: steroid metabolic process (GO:0008202)
Species: Homo sapiens
Database: miEAA, GO Annotations indirect mature

microRNAs (363):
hsa-miR-599, hsa-miR-99a-5p, hsa-miR-363-5p, hsa-miR-24-3p, hsa-miR-519d-3p, hsa-miR-4254, hsa-miR-98-5p, hsa-miR-4443, hsa-miR-3973, hsa-miR-3650, hsa-miR-200c-3p, hsa-miR-1470, hsa-miR-6884-5p, hsa-miR-3180-5p, hsa-miR-620, hsa-miR-148b-5p, hsa-miR-27a-3p, hsa-miR-558, hsa-miR-5186, hsa-miR-769-5p, hsa-miR-124-3p, hsa-miR-143-3p, hsa-miR-216b-5p, hsa-miR-5690, hsa-miR-25-3p,
hsa-miR-2276-5p, hsa-miR-3612, hsa-miR-6867-5p, hsa-miR-3148, hsa-miR-498-5p, hsa-miR-27b-3p, hsa-miR-3190-5p, hsa-miR-608, hsa-miR-4719, hsa-miR-4287, hsa-miR-155-5p, hsa-miR-3194-5p, hsa-miR-1224-3p, hsa-miR-526b-3p, hsa-miR-5584-3p, hsa-miR-3911, hsa-miR-3690, hsa-miR-3160-3p, hsa-miR-219b-3p, hsa-miR-6788-5p, hsa-miR-19a-3p, hsa-miR-1321, hsa-miR-302f, hsa-miR-381-3p, hsa-miR-216a-5p,
hsa-miR-29a-3p, hsa-miR-3667-5p, hsa-miR-6801-5p, hsa-miR-5195-3p, hsa-miR-6830-3p, hsa-miR-532-3p, hsa-miR-3672, hsa-miR-7106-5p, hsa-miR-876-3p, hsa-miR-650, hsa-miR-4756-5p, hsa-miR-4329, hsa-miR-3670, hsa-miR-6885-3p, hsa-miR-6893-5p, hsa-miR-7156-3p, hsa-miR-3689d, hsa-miR-642a-5p, hsa-miR-711, hsa-miR-4773, hsa-miR-4295, hsa-miR-6133, hsa-miR-6509-3p, hsa-miR-513a-5p, hsa-miR-4676-3p,
hsa-miR-374c-5p, hsa-miR-6874-3p, hsa-miR-7162-5p, hsa-miR-4646-5p, hsa-miR-130b-3p, hsa-miR-3912-5p, hsa-miR-6809-3p, hsa-miR-510-3p, hsa-miR-504-3p, hsa-miR-4707-5p, hsa-miR-3929, hsa-miR-4279, hsa-miR-6506-5p, hsa-miR-6889-3p, hsa-miR-6780b-3p, hsa-miR-4484, hsa-miR-6800-3p, hsa-miR-148a-5p, hsa-miR-376a-5p, hsa-miR-26b-5p, hsa-miR-660-3p, hsa-miR-938, hsa-miR-519b-3p, hsa-miR-100-3p, hsa-miR-211-5p,
hsa-miR-3177-5p, hsa-miR-615-3p, hsa-miR-1270, hsa-miR-4438, hsa-miR-6760-3p, hsa-miR-1227-3p, hsa-miR-4715-3p, hsa-miR-623, hsa-miR-223-3p, hsa-miR-6745, hsa-miR-1910-3p, hsa-miR-98-3p, hsa-miR-1302, hsa-miR-203b-3p, hsa-miR-192-5p, hsa-miR-6782-5p, hsa-miR-2115-5p, hsa-miR-132-3p, hsa-miR-6747-5p, hsa-miR-561-3p, hsa-miR-3664-5p, hsa-miR-1178-3p, hsa-miR-142-3p, hsa-miR-19b-3p, hsa-miR-3192-5p,
hsa-miR-4786-5p, hsa-miR-6720-5p, hsa-miR-4753-3p, hsa-miR-5088-3p, hsa-miR-6086, hsa-miR-5587-3p, hsa-miR-4537, hsa-miR-4455, hsa-miR-8084, hsa-miR-493-5p, hsa-miR-1827, hsa-miR-4288, hsa-miR-107, hsa-miR-1287-3p, hsa-miR-452-5p, hsa-miR-488-3p, hsa-miR-409-3p, hsa-miR-520g-3p, hsa-miR-376c-3p, hsa-miR-4277, hsa-miR-4510, hsa-miR-92b-3p, hsa-miR-4667-3p, hsa-miR-665, hsa-miR-93-5p,
hsa-miR-589-3p, hsa-miR-6499-3p, hsa-miR-3666, hsa-miR-4478, hsa-miR-4685-3p, hsa-miR-181a-2-3p, hsa-miR-4666a-5p, hsa-miR-7-5p, hsa-miR-128-3p, hsa-let-7b-3p, hsa-miR-511-5p, hsa-miR-301a-3p, hsa-miR-18b-5p, hsa-miR-3689b-3p, hsa-miR-4328, hsa-miR-296-3p, hsa-miR-6832-3p, hsa-miR-7158-3p, hsa-miR-484, hsa-miR-4257, hsa-miR-5007-5p, hsa-miR-6864-3p, hsa-miR-6875-3p, hsa-miR-4650-5p, hsa-miR-6849-3p,
hsa-miR-4679, hsa-miR-873-3p, hsa-miR-766-3p, hsa-miR-200c-5p, hsa-miR-32-5p, hsa-miR-204-5p, hsa-miR-367-3p, hsa-miR-4694-3p, hsa-miR-6797-5p, hsa-miR-3688-3p, hsa-miR-6790-5p, hsa-miR-3120-3p, hsa-miR-4768-5p, hsa-miR-3714, hsa-miR-4496, hsa-miR-6842-5p, hsa-miR-3689c, hsa-miR-4739, hsa-miR-4735-3p, hsa-miR-455-3p, hsa-miR-1231, hsa-miR-875-3p, hsa-miR-6867-3p, hsa-miR-181d-5p, hsa-miR-4294,
hsa-miR-5093, hsa-miR-4476, hsa-miR-4487, hsa-miR-3689a-3p, hsa-miR-6129, hsa-miR-1972, hsa-miR-148a-3p, hsa-miR-595, hsa-miR-363-3p, hsa-miR-890, hsa-miR-188-5p, hsa-miR-6808-5p, hsa-miR-6134, hsa-miR-208a-5p, hsa-miR-6780a-5p, hsa-miR-1180-5p, hsa-miR-605-3p, hsa-miR-8066, hsa-miR-191-5p, hsa-miR-149-3p, hsa-miR-6127, hsa-miR-6752-5p, hsa-miR-106b-5p, hsa-miR-516b-3p, hsa-miR-3660,
hsa-miR-3692-3p, hsa-miR-18a-5p, hsa-miR-1247-5p, hsa-miR-548e-5p, hsa-miR-766-5p, hsa-miR-130b-5p, hsa-miR-193b-3p, hsa-miR-7110-5p, hsa-miR-516a-3p, hsa-let-7a-3p, hsa-miR-627-3p, hsa-miR-548an, hsa-miR-3120-5p, hsa-miR-4772-3p, hsa-miR-377-5p, hsa-miR-4658, hsa-miR-18a-3p, hsa-miR-4446-5p, hsa-miR-30b-3p, hsa-miR-3191-5p, hsa-miR-4649-3p, hsa-miR-130a-3p, hsa-miR-548s, hsa-miR-200a-3p, hsa-miR-940,
hsa-miR-1248, hsa-miR-632, hsa-miR-4755-5p, hsa-miR-6500-3p, hsa-miR-7160-5p, hsa-miR-584-3p, hsa-miR-1260b, hsa-miR-4651, hsa-miR-103a-3p, hsa-let-7e-5p, hsa-miR-519c-3p, hsa-miR-205-5p, hsa-miR-4677-3p, hsa-miR-3157-3p, hsa-miR-122-5p, hsa-miR-4325, hsa-miR-6511a-5p, hsa-miR-6779-5p, hsa-miR-298, hsa-miR-141-3p, hsa-miR-619-5p, hsa-miR-6886-3p, hsa-miR-204-3p, hsa-miR-16-5p, hsa-miR-6785-5p,
hsa-miR-6892-3p, hsa-miR-92a-3p, hsa-miR-6866-3p, hsa-miR-4666a-3p, hsa-miR-106a-5p, hsa-miR-3926, hsa-miR-6799-5p, hsa-miR-6880-5p, hsa-miR-6883-5p, hsa-miR-4683, hsa-miR-7113-3p, hsa-miR-485-5p, hsa-miR-429, hsa-miR-1260a, hsa-miR-200b-3p, hsa-miR-508-5p, hsa-miR-520h, hsa-miR-767-5p, hsa-miR-6516-5p, hsa-miR-6771-3p, hsa-miR-187-5p, hsa-miR-20b-5p, hsa-miR-519a-3p, hsa-miR-17-5p, hsa-miR-513b-5p,
hsa-miR-582-5p, hsa-miR-301b-3p, hsa-miR-1249-5p, hsa-miR-887-5p, hsa-miR-215-5p, hsa-miR-4787-5p, hsa-let-7f-1-3p, hsa-miR-4680-5p, hsa-miR-4314, hsa-miR-1273h-5p, hsa-miR-145-5p, hsa-miR-7703, hsa-miR-6851-5p, hsa-miR-3976, hsa-miR-3614-5p, hsa-miR-7847-3p, hsa-miR-221-3p, hsa-miR-6130, hsa-miR-1976, hsa-miR-454-3p, hsa-miR-494-3p, hsa-miR-892c-3p, hsa-miR-3161, hsa-miR-488-5p, hsa-miR-874-3p,
hsa-miR-30c-1-3p, hsa-miR-6833-3p, hsa-miR-1299, hsa-miR-20a-3p, hsa-miR-5006-3p, hsa-miR-4298, hsa-miR-5193, hsa-miR-30c-2-3p, hsa-miR-6728-3p, hsa-miR-6768-3p, hsa-miR-2467-3p, hsa-miR-587, hsa-miR-6749-5p, hsa-miR-340-5p, hsa-let-7a-5p, hsa-miR-6876-5p, hsa-miR-6763-3p, hsa-miR-4796-3p, hsa-miR-208b-5p, hsa-miR-574-5p, hsa-miR-5583-5p, hsa-miR-4526, hsa-miR-199a-5p, hsa-miR-20a-5p, hsa-miR-335-5p,
hsa-miR-4728-5p, hsa-miR-3129-3p, hsa-miR-7114-3p, hsa-miR-765, hsa-miR-6512-3p, hsa-miR-10b-3p, hsa-miR-6128, hsa-miR-4778-3p, hsa-miR-8061, hsa-miR-4760-5p, hsa-miR-6888-3p, hsa-miR-300, hsa-miR-655-3p
